GO term: epigenetic programing of male pronucleus
Species: Mus musculus
Database: Gene Ontology annotations
Description: The global programming of epigenetic modifications in the male pronucleus of the newly fertilized zygote. The most major change in the paternal genome is DNA demethylation, which takes place before the first cell division.
Identifier: GO:0044727
Synonyms: epigenetic reprograming of male pronucleus; epigenetic reprograming of paternal genome in zygote
Parent terms: is a epigenetic programming in the zygotic pronuclei
Aspect: biological process
Evidence codes: IBA biological aspect of ancestor; IMP mutant phenotype

Genes annotated directly (5):
- Mettl23 (methyltransferase like 23): acts upstream of positive effect, IMP PMID:28930672
- Morc1 (microrchidia 1): acts upstream of or within, IMP (has input SO:0000101) PMID:25503965
- Stpg4 (sperm tail PG rich repeat containing 4): acts upstream of positive effect, IMP PMID:28930672 | involved in, IMP PMID:23560077; IBA
- Tet1 (tet methylcytosine dioxygenase 1): acts upstream of or within, IMP PMID:24291790
- Tet3 (tet methylcytosine dioxygenase 3): involved in, IMP PMID:21407207; IMP PMID:21892189; IMP PMID:22722204
